pnx
Danio rerio, FishEnrichr library GO Biological Process 2018

Set type: genes annotated to a Gene Ontology biological process

Genes (21):
eftud2 elavl3 gli2a her1 her11 her12 her13 her15 her2 her4.1 her5 her8a hes3 heyl lgals2a mib1 neurod4 ngfa ngfb notch3 zic5
